Organism: Rattus norvegicus
Source: Reactome, Enrichment Map gene sets
Note: members projected from human orthologs

Genes (10):
Irak2, Map3k7, Rps27a, Tab1, Tab2, Tab3, Traf6, Ubb, Ubbl1, Ubc

Pathway: IRAK2 mediated activation of TAK1 complex
Identifier: 10185803
